Transcription factor: SETDB1 (SET domain bifurcated histone lysine methyltransferase 1)
Species: Homo sapiens
Database: DoRothEA, low-confidence levels D and E
Confidence scale: A (highest, curated) to E (lowest, predicted from motifs or co-expression)

Confidence D, positive mode of regulation (461):
APC, ABL1, ZC3HAV1, ABCA11P, MTR, PDSS2, ZNF285BP, ADAM12, ZNF134, RAD51B, EIF4E3, FOXP1, ADAMTSL1, ZNF248, BACH2, TEX10, EXD3, CDH4, NFATC2, AC000089.3, FIBCD1, ACYP2, RAB10, FBRSL1, RN7SL7P,
SLAIN1, GPHN, DNAH14, AGAP1, XRCC2, AC074391.1, TRIM33, TBCB, TBX1, ZNF814, MYL6P1, BCAS3, ASAP1, HSPA8P13, FANCC, TMPRSS5, GALNT2, GPR143, NAT1, ZNF440, XRRA1, NCOA1, TEAD1, ZFYVE28, QTMAN,
GALNT9, ZNF594, AC092835.2, TXNRD1, SORCS1, RNU6-1, ZNF550, LINC00921, TPD52L1, Y_RNA.206, TRAPPC9, ZNF16, DLEU1, CFAP74, ZFP62, CTBS, ITPR1, ZNF792, C1orf159, ADCY3, ZNF510, GSE1, NUP210, MMEL1, TIAM1,
MCC, NCOR2, GABBR2, SDK1, SREBF2-AS1, RERE, ZNF436, LINC00689, PCBP3, MIR1303, INPP5A, LINC00963, KCNK1, FTO, RPSAP2, ZNF561, PTPN4, ZNF614, BRSK2, LINC02205, AC003682.16, LAMC3, PDE10A, ELP3, ATF7IP2,
ZNF644, PTPN18, TMEM131, KAZN, RP1, DYNC2I1, GAS7, PRKCZ, AC008155.2, COP1, ARSG, CASC15, AC098824.6, PDXK, ZNF350, NACA2, CDK6, EFCAB6, ARMC3, ZBED8L, RTN4R, INSR, SPRY4-AS1, MAGI1, MIR100HG,
SYNE1, CRPPA, CDH23, CBX8, CACNA1A, TMEM18, FGGY, HYMAI, SLC19A1, ARID1B, FAM13A, VPS13D, KDM3A, SKI, CBFA2T3, PRKAR1B, RN7SL366P, PPM1F, SEC14L1, PDE4D, KDM4B, LINC, SIPA1L3, CCDC91, TBXAS1,
EDARADD, QKI, ZNF121, ZNF117, XXYLT1, CEP85L, RPS6KA2, BHLHE40, SEPTIN9, SNORA31, IPCEF1, EPM2A, GINS3, STX18, KIF25, RB1CC1, GALNTL6, AC005752.10, SMYD3, ZNF562, PRKAR2B, RPGR, ZNF583, ZNF420, ARHGAP26,
HDAC4, SBF2, LYZL1, MIR2392, GORASP2, RBAKDN, PRPF31, RUNX1, IGF2BP2, DNAH10, RAPGEF4, ZFP1, MBOAT2, IMPDH1P3, ABCA17P, CUX2, PCNX2, FKBP5, MIR3681HG, CBX4, SYNJ2, MIER2, STAG1, ZNF7, CHST3,
ELFN1, SUMO3, ZNF292, POU2F1, EXOC6, HMGB1P29, MAP3K4, STXBP5, OBSCN, ZNF35, TSKU, ADARB1, DMRT3, IGF1R, ZDHHC14, ZNF490, RNU7-1, ZNF274, ARHGAP39, KATNBL1, ACAP3, RBPJ, CNIH3, TBCD, CTD,
KCNQ1OT1_1.1, TUSC3, UBE2D3, ZNF263, SCARB1, TRANK1, ACSBG2, COL18A1, MSI2, ZNF300, TSNARE1, GNAZ, HSD17B12, LMF1, NOTCH3, AC003006.7, ZNF782, NFIA, SORBS2, SIPA1L1, TXNRD2, ZNF746, EPB41L2, DTNA, ENG,
ZNF200, SCARF2, ATF7IP, RFX2, GALNT11, PTK2, RNF217, CDYL, PAPSS1, ASCL2, ZSCAN31, HECW2, ERVE-5, AC009784.4, PARD3B, MYO1D, RABGAP1L, FOXK2, ZNF195, CEP83, METTL8, ACSF3, NPTX2, ZNF577, KSR2,
KDM4C, ERICH1, SOX6, OFCC1, LRMDA, ZNF268, LINC01694, SPAG16, ARVCF, FBXW11, HSPG2, MACROD2, COL21A1, MAD1L1, ALDH1A2, PSD3, AC000077.2, GMDS, QRFP, CDC42BPA, B4GALNT4, AL163953.3, TLK1, CYCSP5, AGPAT3,
ZNF75A, TEX41, CCNY, AIF1L, ABCC1, WDR27, DYRK1A, GP1BB, CLCN4, FIRRE, PNPLA7, DENND1A, RPTOR, LARGE1, LPCAT1, PIEZO1, RESF1, ZNF37BP, NEDD4L, MKLN1, LINC02145, BCR, TGFBR3, LINC01411, RMND5A,
PER3, EHMT1, SAP130, AGPAT4, RPS4XP19, ANTXR2, SCAPER, SECTM1, ROR2, DMD, PTPRS, METAZOA_SRP.67, ZNF84, SLC39A11, TACC2, LUC7L2, AGPS, CNTNAP2, FOXK1, KIF26B, WSCD1, ZNF678, ST8SIA6, ANXA2R, LINC01033,
MBNL1, OSBPL10, PRKN, ZNF557, MIR3668, MID1, LINC02901, NCALD, ZNF501, ZFP69, DNAAF5, IL1R1, ZNF610, ZNF850, HDAC9, MEGF6, EVX2, KCNMA1, TRIO, BACH1, AC008697.1, ENAH, ZNF45, ARHGAP15, NRIR,
ZNF567, ST20, TANGO2, ACBD6, MADCAM1, PLAGL1, LINC03053, MTREX, RHO, NKAIN2, ATP2B1, CCDC170, ZBTB35, BCOR, ZNF227, PLEKHA5, PRKCH, KRABD3, SOX5, TMBIM4, FOXJ3, ZNF333, ZBTB21, PACRG, LMBR1,
PDK1, PPIL2, MBD5, ERC1, PARP12, SHANK2, KCNT1, FOXN2, CCDC138, ZFP90, EGLN3, DNAJB6, SNX9, NUB1, SCMH1, ZNF398, ANKMY1, CYREN, ZNF615, QTGAL, FAT1, TBC1D14, AC007246.3, ZNF57, ZNF273,
PRKAG2, ZNF883, LZTR1, DNAJC1, EYA2, HIVEP3, PLCB1, PLD1, RNU4, DLG1, PREX1, CTBP1, EXOC4, BSG, GPC5, TRIM24, PLEC, ZNF571, FAM184A, SVIL, LINC00511, APCDD1L, ZNF12, ACVR2B, DIS3L2,
MGA, TPT1P4, GNAI2P1, PIK3CD, VPS13B, AKR1C3, ACTL8, PDE7A, ARPC3P5, ZNF560, FHAD1
